Set: Upper Limb Asymmetry
Species: Homo sapiens
Database: Harmonizome dataset DisGeNET Gene-Disease Associations
Link: https://www.disgenet.org/browser/0/1/0/C4022024
Set type: disease
Association: gene-disease associations curated from genetic association studies
Measurement: genetic association by data aggregation from genome-wide association and other genetic association studies

Genes (9):
MAPRE2, PTEN, AKT1, TUBB, ACTB, PORCN, HOXD13, AGGF1, PTHLH
